Set: nucleotide-sugar biosynthetic process
Species: Homo sapiens
Database: Harmonizome dataset GO Biological Process Annotations 2025
Description: The chemical reactions and pathways resulting in the formation of nucleotide-sugars, any nucleotide in which the distal phosphoric residue of a nucleoside 5'-diphosphate is in glycosidic linkage with a monosaccharide or monosaccharide derivative. (Gene Ontology, GO_0009226)
Link: http://amigo.geneontology.org/amigo/term/GO:0009226
Set type: biological process
Association: gene-biological process associations from curated gene annotations
Measurement: association by literature curation

Genes (24):
PMM1, GMDS, NAGK, GFPT1, FCSK, SLPI, TAC4, PGM3, UGDH, PMM2, CMAS, GNE, NANS, GMPPB, SLC35C1, UAP1L1, GFPT2, UAP1, FPGT, AMDHD2, NANP, GNPDA2, UXS1, GNPDA1
